Dendritic cell:Undefined
Homo sapiens, Enrichr library CellMarker Augmented 2021

Set type: marker genes of a cell type
Resource: http://biocc.hrbmu.edu.cn/CellMarker/

Genes (28):
ADAM19, ANPEP, CD14, CD1A, CD1C, CD209, CD302, CD33, CD80, CD83, CD86, CLEC4C, CLIP1, CLU, CR2, IL12RB2, IL6, IRF7, IRF8, ITGAM, ITGAX, LAMP3, LRP1, PTPRC, SLAMF1,
TLR7, TLR9, TNF
